Organism: Danio rerio
Source: Alliance of Genome Resources curated wild-type expression
Aspect: zebrafish anatomy
Further genes annotated only to more specific terms: 500

Genes expressed here (53):
- foxj1a (forkhead box J1a): (Larval:Day 4, RNA in situ) PMID:30612902; (Hatching:Long-pec, RNA in situ) PMID:20937855; 1 more
- pam (peptidylglycine alpha-amidating monooxygenase): (Pharyngula:Prim-5, RNA in situ) PMID:29540787; (Larval:Protruding-mouth, RNA in situ) PMID:29540787; 2 more
- rspo1 (R-spondin 1): (Hatching:Long-pec, RNA in situ) PMID:28087636
- hgfb (hepatocyte growth factor b): (Pharyngula:Prim-25, RNA in situ) PMID:19035351
- foxj1b (forkhead box J1b): (Hatching:Long-pec, RNA in situ) PMID:30612902; (Larval:Day 4, RNA in situ) PMID:30612902
- mctp1a (multiple C2 domains, transmembrane 1a): (Pharyngula:Prim-5, RNA in situ) PMID:32001375
- lrp2a (low density lipoprotein receptor-related protein 2a): (Hatching:Long-pec, immunohistochemistry) PMID:21455927
- kcnj10b (potassium inwardly rectifying channel subfamily J member 10b): (Larval:Protruding-mouth, RNA in situ) PMID:23471908; (Larval:Day 4, RNA in situ) PMID:23471908
- lrrc8ab (leucine rich repeat containing 8 VRAC subunit Ab): (Hatching:Long-pec, RNA in situ) PMID:31941702
- vgll4l (vestigial like 4 like): (Pharyngula:Prim-5, RNA in situ) PMID:29454044
- lrrc8aa (leucine rich repeat containing 8 VRAC subunit Aa): (Hatching:Long-pec, RNA in situ) PMID:31941702
- recql5 (RecQ helicase-like 5): (Larval:Protruding-mouth, RNA in situ) PMID:17483412; (Pharyngula:High-pec, RNA in situ) PMID:17483412; 7 more
- odad3 (outer dynein arm docking complex subunit 3): (Hatching:Long-pec, RNA in situ) PMID:24067530
- gars1 (glycyl-tRNA synthetase 1): (Pharyngula:Prim-5, RNA in situ) PMID:27008886
- crb1 (crumbs cell polarity complex component 1): (Larval:Protruding-mouth, RNA in situ) PMID:16713951
- trim8b (tripartite motif containing 8b): (Segmentation:14-19 somites, RNA in situ) PMID:23118857
- crb2a (crumbs cell polarity complex component 2a): (Hatching:Long-pec, RNA in situ) PMID:16713951; (Larval:Protruding-mouth, RNA in situ) PMID:16713951
- mctp2b (multiple C2 domains, transmembrane 2b): (Pharyngula:Prim-5, RNA in situ) PMID:32001375
- ift81 (intraflagellar transport 81 homolog): (Pharyngula:Prim-5, RNA in situ) PMID:15269167
- st8sia4 (ST8 alpha-N-acetyl-neuraminide alpha-2,8-sialyltransferase 4): (Larval:Protruding-mouth, RNA in situ) PMID:17462622
- kcnb1 (potassium voltage-gated channel subfamily B member 1): (Pharyngula:Prim-5, RNA in situ) PMID:27729411; (Hatching:Long-pec, RNA in situ) PMID:27729411
- arl13b (ARF like GTPase 13B): (Pharyngula:Prim-5, RNA in situ) PMID:19906870
- septin12 (septin 12): (Larval:Day 4, RNA in situ) PMID:39672481
- mctp2a (multiple C2 domains, transmembrane 2a): (Pharyngula:Prim-5, RNA in situ) PMID:32001375
- plxna1a (plexin A1a): (Pharyngula:Prim-5, RNA in situ) PMID:29107805
- mctp1b (multiple C2 domains, transmembrane 1b): (Pharyngula:Prim-5, RNA in situ) PMID:32001375
- pnrc2 (proline-rich nuclear receptor coactivator 2): (Pharyngula:Prim-25, RNA in situ)
- plagx (pleiomorphic adenoma gene X): (Hatching:Long-pec, RNA in situ) PMID:16378757; (Pharyngula:Prim-25, RNA in situ) PMID:16378757
- plxna1b (plexin A1b): (Pharyngula:Prim-5, RNA in situ) PMID:29107805
- kitlgb (kit ligand b): (Pharyngula:Prim-5, RNA in situ) PMID:17257055
- celsr2 (cadherin, EGF LAG seven-pass G-type receptor 2): (Hatching:Long-pec, RNA in situ) PMID:35213071; (Pharyngula:Prim-15, RNA in situ) PMID:35213071; 3 more
- slc4a4a (solute carrier family 4 member 4a): (Larval:Protruding-mouth, RNA in situ) PMID:19625604
- fgfr2 (fibroblast growth factor receptor 2): (Larval:Protruding-mouth, RNA in situ) PMID:23850987; (Pharyngula:Prim-5, RNA in situ) PMID:23850987
- slc15a2 (solute carrier family 15 member 2): (Segmentation:26+ somites, RNA in situ) PMID:16317081
- celsr1b (cadherin EGF LAG seven-pass G-type receptor 1b): (Hatching:Long-pec, RNA in situ) PMID:35213071; (Larval:Protruding-mouth, RNA in situ) PMID:35213071; 3 more
- vgll4b (vestigial-like family member 4b): (Hatching:Long-pec, RNA in situ) PMID:29454044
- sall1a (spalt-like transcription factor 1a): (Segmentation:26+ somites, RNA in situ) PMID:12590351
- septin10 (septin 10): (Larval:Day 4, RNA in situ) PMID:39672481
- elna (elastin a): (Hatching:Long-pec, RNA in situ) PMID:17112714
- celsr1a (cadherin EGF LAG seven-pass G-type receptor 1a): (Hatching:Long-pec, RNA in situ) PMID:35213071; (Pharyngula:Prim-15, RNA in situ) PMID:35213071
- mlc1 (modulator of VRAC current 1): (Adult, immunohistochemistry) PMID:24824219
- vwa2 (von Willebrand factor A domain containing 2): (Pharyngula:Prim-5, RNA in situ) PMID:19861176
- etfa (electron transfer flavoprotein subunit alpha): (Larval:Days 7-13, immunohistochemistry) PMID:23785301
- celsr3 (cadherin, EGF LAG seven-pass G-type receptor 3): (Pharyngula:Prim-15, RNA in situ) PMID:35213071
- ttpa (tocopherol (alpha) transfer protein): (Pharyngula:Prim-5, RNA in situ) PMID:32958954
- blm (BLM RecQ like helicase): (Hatching:Pec-fin, RNA in situ) PMID:17483412; (Pharyngula:Prim-5, RNA in situ) PMID:17483412; 7 more
- vgll4a (vestigial-like family member 4a): (Pharyngula:Prim-25, RNA in situ) PMID:29454044
- wu:fb81g07: (Pharyngula:Prim-5, RNA in situ)
- kcng4b (potassium voltage-gated channel modifier subfamily G member 4b): (Pharyngula:Prim-5, RNA in situ) PMID:27729411
- rtn4a (reticulon 4a): (Hatching:Long-pec, RNA in situ) PMID:19041397; (Larval:Protruding-mouth, RNA in situ) PMID:19041397
- pth2 (parathyroid hormone 2): (Segmentation:20-25 somites, RNA in situ) PMID:21880859; (Segmentation:26+ somites, RNA in situ) PMID:21880859
- pak1 (p21 protein (Cdc42/Rac)-activated kinase 1): (Pharyngula:Prim-5, RNA in situ) PMID:17573532
- esco2 (establishment of sister chromatid cohesion N-acetyltransferase 2): (Pharyngula:Prim-25, RNA in situ) PMID:21637801; (Hatching:Long-pec, RNA in situ) PMID:21637801; 1 more

Structure: ventricular system
Identifier: ZFA:0001261
Parent terms: is a anatomical entity; is a anatomical system; part of central nervous system
Child terms with annotated genes: fourth ventricle (44); tectal ventricle (32); third ventricle (62); central canal (19); ventricular zone (410); forebrain ventricle (15)
